# osteoporosis-pseudoglioma syndrome

Organism: Rattus norvegicus
Source: Rat Genome Database disease ontology annotations
Evidence codes: ISO sequence orthology; ISS sequence or structural similarity

A syndrome characterized by congenital or infancy-onset blindness, very low bone mass, decreased trabecular bone volume, severe juvenile-onset osteoporosis and spontaneous fractures, pseudoglioma, microphthalmia that has material basis in homozygous or compound heterozygous mutation in the LRP5 gene on chromosome 11q13.

Genes annotated directly (1):
- Lrp5 (LDL receptor related protein 5): ISO from OMIM; ISO from ClinVar PMID:11719191; ISO PMID:11719191; 3 more

Identifier: DOID:0060849
Synonyms: ocular form of osteogenesis imperfecta; OPPG; OPS; osteogenesis imperfecta, ocular form; osteoporosis with pseudoglioma; pseudoglioma with bone fragility
Parent terms: is a autosomal recessive disease; is a osteogenesis imperfecta; is a syndrome
